Organism: Mus musculus
Source: Rat Genome Database disease ontology annotations
Evidence codes: IMP mutant phenotype; ISO sequence orthology

Genes annotated directly (2):
- Brca2 (breast cancer 2, early onset): ISO PMID:12754522
- Bcl2l2 (BCL2-like 2): IMP PMID:9500547

Disease: atrophy of testis
Identifier: DOID:11994
Parent terms: is a testicular disease
